# larval olfactory receptor neuron Or45b

Organism: Drosophila melanogaster
Source: Alliance of Genome Resources curated wild-type expression

Larval olfactory receptor neuron (ORN) that expresses Or45b and outputs to larval uniglomerular projection neuron 45b in glomerulus 45b.

Genes expressed here (1):
- Or45b (Odorant receptor 45b): (larval stage, in situ reporter) PMID:19502424

Identifier: FBbt:00100429
Synonyms: larval odorant receptor neuron Or45b; larval olfactory sensory neuron Or45b; larval ORN Or45b; larval OSN Or45b; ORN (Or45b); OSN (Or45b)
Parent terms: is a olfactory receptor neuron of dorsal organ
